P02743 Formyltetrahydroformate biosynthesis
Homo sapiens, miEAA, miRWalk Pathways mature

microRNAs (22):
hsa-miR-1-3p, hsa-miR-155-5p, hsa-miR-106b-5p, hsa-miR-193b-3p, hsa-miR-192-5p, hsa-miR-30d-5p, hsa-miR-421, hsa-miR-99a-5p, hsa-miR-10a-5p, hsa-miR-34a-5p, hsa-let-7b-5p, hsa-miR-30e-5p, hsa-miR-484, hsa-miR-215-5p, hsa-miR-887-3p, hsa-miR-194-5p, hsa-miR-615-3p, hsa-miR-16-5p, hsa-miR-96-5p, hsa-miR-18a-3p, hsa-miR-26b-5p, hsa-miR-29c-3p
